Organism: Danio rerio
Source: FishEnrichr library GO Biological Process 2018
Set type: genes annotated to a Gene Ontology biological process

Genes (13):
- adra1aa (adrenoceptor alpha 1Aa)
- adra1ab (adrenoceptor alpha 1Ab)
- adra1ba (adrenoceptor alpha 1Ba)
- adra1bb (adrenoceptor alpha 1Bb)
- avpr1aa (arginine vasopressin receptor 1Aa)
- avpr1ab (arginine vasopressin receptor 1Ab)
- avpr2aa (arginine vasopressin receptor 2a, duplicate a)
- avpr2ab (arginine vasopressin receptor 2a, duplicate b)
- avpr2l (arginine vasopressin receptor 2, like)
- oxtra (oxytocin receptor a)
- oxtrb (oxytocin receptor b)
- si:dkey-178o16
- tbxa2r (thromboxane A2 receptor)

Gene set: positive regulation of vasoconstriction (GO:0045907)
